# Dlx7

Organism: Homo sapiens
Source: Harmonizome dataset MotifMap Predicted Transcription Factor Targets
Set type: transcription factor
Association: target gene-transcription factor associations predicted using known transcription factor binding site motifs
Measurement: association by computational motif search

distal-less homeobox 4. Many vertebrate homeo box-containing genes have been identified on the basis of their sequence similarity with Drosophila developmental genes. Members of the Dlx gene family contain a homeobox that is related to that of Distal-less (Dll), a gene expressed in the head and limbs of the developing fruit fly. The Distal-less (Dlx) family of genes comprises at least 6 different members, DLX1-DLX6. The DLX proteins are postulated to play a role in forebrain and craniofacial development. Three transcript variants have been described for this gene, however, the full length nature of one variant has not been described. Studies of the two splice variants revealed that one encoded isoform functions as a repressor of the beta-globin gene while the other isoform lacks that function. [provided by RefSeq, Jul 2008] (NCBI Entrez Gene Database, 1748)

Genes (1):
FGF8
